Organism: Mus musculus
Source: miEAA, miRBase Seed family mature

microRNAs (1):
mmu-miR-467b-5p

microRNA set: UAAGUGC
